# combined oxidative phosphorylation deficiency 18

Organism: Saccharomyces cerevisiae S288C
Source: Alliance of Genome Resources disease annotations
Evidence codes: IEA electronic annotation

A combined oxidative phosphorylation deficiency characterized by intrauterine growth retardation, hypotonia, visual impairment, speech delay, and lactic acidosis that has material basis in homozygous or compound heterozygous mutation in the SFXN4 gene on chromosome 10q26.11.

Associated genes (1):
- FSF1 (Fsf1p): implicated via orthology, IEA based on SFXN4 (Hsa)

Identifier: DOID:0111484
Synonyms: COXPD18; growth and developmental delay-hypotonia-vision impairment-lactic acidosis syndrome; SFXN4-RELATED CONDITION
Parent terms: is a autosomal recessive disease; is a combined oxidative phosphorylation deficiency
